Organism: Mus musculus (genes given as human orthologs)
Source: Harmonizome dataset Allen Brain Atlas Adult Mouse Brain Tissue Gene Expression Profiles
Set type: tissue
Association: gene-tissue associations by differential expression of gene across tissues
Measurement: gene expression by in situ hybridization

High expression (613):
CFAP276, TRIM55, SYDE2, TMEM86A, TFAP2E, NT5C1B, TXNDC2, FOXF1, TRPM5, METTL1, PYROXD2, IFI44L, PDZRN4, KAT14, SQOR, TLX2, HK3, CLEC4G, PCDH8, ADAMTS18, FAM221B, TAAR5, ALDH1B1, AAMP, GALR1,
L3MBTL1, ZNF655, TOX4, OR51A7, DOCK6, NASP, CABYR, OTOR, GPR22, C17orf58, PEX7, TOPORS, SRSF1, ZFHX4, FOXM1, SETD1A, CTH, ARL5B, NR2C1, EBNA1BP2, TAC3, XPC, DOCK2, COLEC11, ANKRD45,
RAB27B, ZNF846, BICDL2, SLC16A7, HBP1, TLR8, UGT3A1, NPL, CENPH, SMARCA4, VCL, NAT8, SPOUT1, YDJC, XPO6, CEACAM20, GPR62, ZNF518A, TEX47, SMC1A, CATSPER3, TRH, CYP4A22, CYP17A1, RXFP3,
ARMC2, NDFIP1, USPL1, IBA57, LRRC52, MAGOHB, GRID1, TMED1, IL36R, PHC3, FAM53A, RIPPLY2, PCDH17, THSD7B, KMT2B, A1BG, ADAD2, IFT74, CATSPERG, SCN10A, BLOC1S6, PCDH11X, ZNF444, VPS4A, SEMA3C,
SEC22A, TEX56P, SHOC2, GPR139, C22orf23, LDOC1, MYG1, C4orf33, SHBG, ESR1, EXOSC5, MRM2, TP73, TNFRSF13C, GEMIN5, CEP68, B3GNT8, ASB7, ILDR1, NTS, XDH, RBBP9, ZC3H12D, RYBP, PGR,
RHBDD2, TUBE1, CD79B, SLA2, PCCA, HOXD4, AP4M1, TAOK3, RESP18, PIERCE2, COL2A1, PDE11A, UBE3A, MYL2, RPS15, SEC61A2, NAT10, GALNT2, CNPY4, BCAP29, PUS7, GPR87, NLRP3, GGA2, USP34,
NAGS, SLC28A3, IRAK1BP1, SNX31, PAFAH1B2, DBR1, TMPRSS15, ADGRG1, THAP7, VPS28, TRPM6, WDR74, WNT3A, SACK1B, IL36A, TOGARAM2, CHD9, FAM227B, BOC, GPC3, RRS1, DHX38, KTI12, PBX1, SLC44A2,
ARMC12, MB, SOFU1, MYO1A, ZNF25, PLA2G4F, ZSWIM5, DHX57, NXPE4, DYTN, BRD1, ZNF205, NLRC5, RGS10, GOLGA7, ZFP30, URI1, LHFPL4, TP53BP1, ZFYVE27, ZNF217, TCERG1L, MC4R, FBXO47, ERP27,
FGFRL1, PCDH18, CTC1, STKLD1, NUP205, KCNK5, NIPAL4, WNT16, BRME1, TFR2, ATXN10, ZNF483, SLC1A4, NCAM1, SLC28A1, GART, PRP4K, CD209, DUSP29, TXNDC11, SSH1, GABRG1, RAB31, SIGIRR, VAT1,
HOXA10, TBC1D16, GTF3C6, MZT1, PNMA3, PHF5A, ALOX15, MRM3, MBD3L1, CCT6A, SCN4A, HCAR2, N4BP1, BEX4, OIT3, ADH5, DICER1, CIB2, GP1BB, ZFP64, HDGFL3, CRIM1, PDE6B, MIXL1, CCDC182,
CCSER1, MICOS10, RPS21, OR7C1, WDCP, C6orf163, MORN1, PFDN4, COQ7, TEAD4, TCF3, EMC8, TNFSF14, FSTL5, CLDN14, GRAMD1A, SPMIP10, SECTM1, OR4K5, RNASE13, MAN2B2, CADM1, TEX22, PTK6, RBM12,
TLR9, ZMYM6, GPBP1L1, CIRBP, TAF1A, FGD6, CD99L2, EXOC7, PCDHB12, VCPKMT, PTPN23, GAN, TMEM190, CHRNA10, NCR1, JMY, HIP1R, GPR50, RTL3, TENT5A, DNAJB13, CRELD1, SMARCAD1, XPO1, COL4A4,
STOX1, HMGXB3, GLIS1, ERCC4, RBPJL, SEMA4C, TREX1, ITGAL, CUTC, EEF1B2, OR51I2, GHR, PTGS1, S1PR3, ITIH1, MESD, ZFP82, ITGB6, PEX12, COL4A2, GPR55, DLX6, PALS2, CDK5RAP1, S100A8,
OTOF, APOBEC4, SYPL2, ARVCF, SYT6, NENF, C1orf162, BCCIP, LHX6, CPT1B, ZBTB7B, SLC5A8, MORC3, RING1, EPM2AIP1, SET, RNPEP, BRCA2, TFCP2, TGM4, PROM1, MYL1, CCDC17, IQCE, CYB561D1,
DCP1B, AHCY, RUNDC3B, ALAS2, TRPC5, KISS1R, CD300LG, CCT6B, TOMM20, CYB5R2, P3H3, MFSD2A, RIPK3, DDX52, NT5C, RPS23, TXNDC5, OR5A1, PCTP, C1QC, P2RY2, GRIK1, MCM4, SHE, C16orf96,
RNF186, HPGDS, ZNF658, SCARA5, SOX4, TBC1D10C, VN1R4, PPM1M, NPY1R, GAL, ZMYM5, ZFR, INSYN2A, HIRIP3, KRT6B, MBL2, CALCR, DNAAF6, ASB10, ALK, SAA2-SAA4, LRRC45, PLA2G3, NT5DC1, SERINC4,
GTSF1L, DEPDC7, INAVA, NTAN1, SETD5, OPRK1, ZNF839, NME8, RRAGA, PNMA5, PTPRG, HYPK, ABCD3, RBBP6, PRF1, SLC25A21, GLIPR2, ASCL1, PRMT1, MMP8, DRC4, CTPS2, AR, BUB1B, NAA16,
ICA1L, ADCK5, NIBAN1, GALC, ZNF726, MST1, RBM4, FKBP3, STX11, MEST, CORO1C, BOLL, LRRC10, TCF21, MKNK1, GPM6A, ENKD1, CD1D, USP11, OGG1, CRYGD, GABRQ, SPINK5, TTC7A, MAPT,
GAD2, NEMP2, PHF13, CDK5RAP3, LOC728392, EIF3M, CDC27, MYCL, PRSS50, KLHL21, ANKRD1, OCM, PNMA8B, ADAM28, PEG10, PLAUR, TYW1, GDPD2, AFG2A, TMEM215, RINL, ZBTB33, TRIM66, TBC1D13, MBD6,
YIPF5, RPF2, ZNF667, ZBTB14, RPS3, ECEL1, MTTP, SDHAF2, LMOD3, NUSAP1, NANOS3, HTR7, KLRD1, MAPKAPK5, CDKN2C, ZNF383, AWAT2, CRH, FKBP14, OR6F1, SRSF3, SYTL4, ARID3A, PIK3CG, MINAR2,
SCML4, KCNK18, LMBR1, TMEM183A, GPX8, SLC30A2, ARL6, GNAI2, CNOT6L, ADNP, ANKRD9, SEPHS2, GSTO1, BLCAP, IRF8, HSPA2, FBXL4, LTO1, EPPIN-WFDC6, CNOT10, ERP29, BRMS1L, LYST, MPP7, ODAPH,
CYP1A1, BLOC1S2, HSD17B6, R3HDML, TRIM40, IBSP, MRNIP, C1orf53, VTI1B, GALNT4, ALX1, GLT6D1, MSLN, NOTCH4, CRAT, GKN1, ZNF250, UBL5, NEIL2, GALR2, HOXC6, CDC25A, RGS17, ATXN7L3B, RAB24,
UBAP2, JPH2, TMEM161B, LCK, CHD1L, ZAP70, SHC2, CNTROB, ENTPD6, FUBP1, CACNA1B, RGS9BP, ADAM30, CHRM5, MED28, CAPN6, PCDHB2, TRIM42, FMO5, TMED10, PITHD1, HDAC6, HACL1, KIAA0930, EFNA5,
NUDT21, KPRP, OXT, CASP6, REG4, HEXIM2, GLG1, NRSN2, INTS14, ASB11, CADPS2, GGH, SMC6, CLPTM1L, LENG9, LMLN, FAM110A, BAIAP2L2, DOCK7, CCDC148, UPF3A, CDC50B, MPZL1, FGF2, TYRP1,
SNAPC2, IGF2BP1, ZMYND15, FABP1, NUDC, NKAPD1, STAC, GATC, BBOX1, FAM120C, VSIG2, LSM1, CMTR1

Low expression (577):
PACSIN3, RIMS4, BLZF1, LAMTOR3, LAMC2, ENDOV, UTP14A, TAF2, KCNJ3, PPP3CC, KRT31, CLIC3, TSPAN12, NYAP2, OR4D6, TDRD9, ZBTB10, CIITA, SIAH2, LOC101928761, KYAT3, NOTUM, MBD1, TRIML1, IQCK,
SOCS4, RBL2, SCRT2, SERPINA7, NOX1, HAUS3, GRAMD2A, CYP4F12, ELP4, KIAA0825, LTBP1, GLRX3, TIGD5, MCM2, PACRG, MS4A1, CLYBL, STX19, TMEM225, ABCD2, MSANTD1, OCSTAMP, MARVELD3, CDON, TMEM139,
FMO4, LPAR3, ZNF8, NUP133, RHPN1, SALL4, PIGG, PRDX4, USF3, YAE1, MAN2A1, NOP10, USP44, C4orf50, PATJ, SLC25A46, TNFAIP8, PODN, KRTAP13-2, VPS13A, UBXN1, VEGFD, CYSLTR1, ADAMTSL4, PCDHGB7,
MCM9, COQ9, ATP2C1, OTOP1, ZFAND2B, SEPTIN5, RHOU, GPCPD1, NRN1L, JMJD4, KRT73, RAP1B, NUP155, ZNF559-ZNF177, TCF12, JAG1, UPK1A, SUCNR1, BDKRB1, WRAP53, TMEM69, LMF1, OXLD1, LGI4, OR4E2,
ELL2, TMEM44, GINS4, RALGAPA1, DLGAP3, CCDC13, PTGES3L, OSR1, B3GALT4, MCTS1, RHOJ, TNNI2, PCDHGB1, MED20, MANEA, HERPUD2, ZNF558, FAAH, EIF1AY, LIG4, PPIL4, ADORA1, HAPSTR1, MAGEB18, ZNF438,
COX11, SPATA20, HECW1, CD164L2, SLAMF6, TRIM45, PHPT1, ADGRF2P, KLF11, DHRS4, ZRANB3, EHMT2, ARMC3, TADA1, PRCP, PPP1R13B, C16orf90, STARD13, HSD17B14, RTP2, CCDC186, ERF, PARP10, TICAM2, ENO1,
MEX3A, RGS6, SELENOI, KCNMB2, ZSWIM7, PCBD2, FSIP1, C2orf76, DNA2, NAALADL2, CISD3, MRPL52, CDK5RAP2, WDR44, HKDC1, SULT2B1, CXXC5, PGS1, IKZF5, OCA2, ATP8B1, GTF2E1, OPA3, NUDT22, MAPK13,
SIX6, COQ3, GAB3, ECM2, TARM1, MYO1E, BIN3, HS1BP3, FTH1, KAZALD1, MYLK3, MBD2, UBXN11, SMC2, PTGIS, DOCK3, RTN4RL2, PIGX, ACACB, TAS1R2, PPARG, MYOG, ARHGEF37, ARHGEF28, SH2D4B,
STAP2, HDAC4, ST6GALNAC3, PTCD3, SPICE1, ZNF585A, SGMS2, C3, MRPS18C, CLEC4F, POLRMT, HSD17B1, DGLUCY, RNASEH2B, ABHD6, BTBD9, ABCB8, OR2C1, ACADM, DDX4, UNC119B, CBX8, CCDC126, PAN2, ASF1B,
SCYL3, IRAG2, SSTR3, FOXK2, GNA12, ADCY1, DCK, AGTPBP1, MIDEAS, LOC102723903, TPCN1, WASHC5, ATAD2, GFOD1, GLIS3, NOTCH2, TMED6, SLC30A3, RPGRIP1, CNTRL, PPP1R14D, URB1, EML4, CDC42BPB, NFIB,
COBLL1, ZMIZ1, H2BC7, GRAMD1B, TMEM45A, SSU72, SLURP1, ERCC6L2, NUAK2, SLC4A5, XPO4, INSR, UBQLN3, METTL24, ADTRP, LIN28A, INO80D, ACOX2, NOL10, HEMK1, TAAR2, SUDS3, INPP4A, ZSCAN30, OTUD4,
FAR2, MTHFD1, OR51T1, CSTF1, SKI, RAB11A, NOD2, GCAT, KATNB1, HELQ, SYVN1, LDLRAD4, TMEM116, NPNT, C18orf54, ACBD3, FBXL15, RIGI, CD177, DARS1, ITM2B, SOAT1, CDC37, TREML1, ZKSCAN3,
UTP25, CDH26, IL5RA, PSMB3, RNASEH1, OR8D4, ADORA2B, KDM8, PHLDA2, SCNN1B, ZFP62, NOCT, SPMIP8, DNAL1, CRYBG3, MDK, NEK6, CSHL1, PLA2G2D, TG, ACP3, RBAK, PDHX, TEDC2, EFHC1,
SPATA22, CFAP221, SCIN, MAGEE2, APOBR, STRIP2, PSMC3, PSD4, RAB5C, LRRIQ3, RWDD1, SNRNP200, PCDHA2, SLC17A7, DIS3, CD2, MOS, MAPKAPK2, DCLK1, DHX16, TBL1XR1, THG1L, ING3, PPM1K, FOXH1,
HSPBAP1, NFATC4, TCF23, MBNL3, GPR12, EIF2A, NOTCH1, ITGB3BP, SLC45A2, THUMPD2, GTPBP1, SCN8A, ZNF672, ARHGAP32, CASQ1, NETO2, INTS6L, SCNN1A, RASEF, GAPDH, PKN3, CCNG2, SV2B, CPEB1, TRIM60,
FBXW5, CIMIP4, MED4, STAG1, ANXA11, VGLL4, CAPN1, SLC51B, TERF2, DIO2, NLRP2, FAM8A1, SUGT1, LMOD2, TOMM22, EPHX4, RBBP4, CCNG1, CIMAP1A, CIBAR1, TTBK1, FBXW7, GALE, TMEM205, HIF1AN,
BACH2, ZFP41, TSPAN9, SLC3A2, NAA20, CAMP, NPHP4, MSRB3, LSMEM1, TDP2, RHOBTB1, TRIM33, UGT1A6, MFRP, FBXO27, SERF2, MED24, CFLAR, DMRTB1, MRPL13, TMEM71, HDAC9, GNPTAB, OTC, CDT1,
HOXD12, KRT77, ATP6V1G3, TMEM52B, ERCC6L, WWP1, MOCOS, ZSWIM8, CHERP, MARCHF1, ELOVL2, KLHL42, TRIM16, PKLR, PDSS2, SPRY1, ADPRHL1, LGALS3, ZBTB26, TMCO4, PARP4, ZMAT3, RNF217, MREG, GPR151,
CACNB4, PRDM2, ZC3HAV1L, MTFP1, SLC10A6, IMPA1, MOB4, UPP1, ZNF770, GPR158, OXNAD1, SPMIP3, CEP57, RMND5A, SLC12A6, OVOS2P, ELOC, FBN1, DDX56, SYNCRIP, UQCR11, ACAA2, PCDHGA7, APBB1, LIM2,
MRPL53, MYADM, PBXIP1, RIBC1, URB2, C5orf52, AOC2, PRAM1, OSTN, EMC10, CCDC60, CYREN, RIN3, ATP23, FXYD3, SKIC8, IGFALS, PDE6A, CPS1, RASAL2, NKAP, MATCAP1, GRB14, FBLN5, RUVBL1,
LRRFIP1, ADCK2, MAPK10, PLD1, CEP126, ZNF282, C11orf87, CNOT4, SLAMF9, ADAM18, COLGALT2, PRSS56, IFT88, ITGA5, ARMH1, MAP10, UGGT1, LPO, CDC42BPG, ZNF358, ENSA, MLXIP, GCA, TANC1, AKT1S1,
PTPN3, PIH1D1, GDF7, HORMAD2, CBX6, ADAT2, DTL, PRDM15, ABRAXAS1, TAF1B, OR1J1, ASPG, RPS18, VPS26C, SPAG6, TCIM, AFF1, MEDAG, YEATS4, REEP4, RAB43, PP2D1, BBOF1, FZD9, ROPN1L,
IP6K3, TMEM221, LPIN3, CLGN, MANBA, NDUFA3, PTPN4, HILPDA, HAS2, TLE3, POLR3G, GNB5, CA5A, EPHA2, RNF115, KCNK6, KDM7A, WDTC1, ZDHHC16, PLEKHA5, SAA1, GP9, GLRX2, CARD19, LDLRAD3,
ZNF567, RCC2

Gene list: Bed nuclei of the stria terminalis, anterior division, ventral nucleus
